sweat gland disease
Drosophila melanogaster, Alliance of Genome Resources disease annotations

A skin disease located in the sweat glands.

Identifier: DOID:1383
Synonyms: sweat gland diseases
Parent terms: is a skin disease
Child terms with annotated genes: hypohidrosis (6); hidradenitis (3); Hyperhidrosis (6)
Evidence codes: IEA electronic annotation

Associated genes (2):
- Cat (Catalase): marker via orthology, IEA based on CAT (Hsa)
- CatB (Catalase B): marker via orthology, IEA based on CAT (Hsa)

Further genes annotated to more specific terms (15):
- cact (cactus)
- CAH16 (Carbonic anhydrase 16)
- CAH4 (Carbonic anhydrase 4)
- CAH5 (Carbonic anhydrase 5)
- CAH6 (Carbonic anhydrase 6)
- CAH7 (Carbonic anhydrase 7)
- CAH9 (Carbonic anhydrase 9)
- egr (eiger)
- Itpr (Inositol 1,4,5,-trisphosphate receptor)
- key (kenny)
- Nct (Nicastrin)
- pan (pangolin)
- pen-2 (presenilin enhancer)
- Psn (Presenilin)
- Traf6 (TNF-receptor-associated factor 6)
